Organism: Bos taurus
Source: Gene Ontology annotations
Aspect: biological process
Evidence codes: IEA electronic annotation

Genes annotated directly (1):
- GLIS1 (GLIS family zinc finger 1): involved in, IEA

Further genes annotated to more specific terms (7):
DKK1, LOXL3, FZD7, TBX21, JAK3, CD69, MESP1

GO term: negative regulation of cell fate commitment
Any process that stops, prevents or reduces the frequency or rate of cell fate commitment. Cell fate commitment is the commitment of cells to specific cell fates and their capacity to differentiate into particular kinds of cells. Positional information is established through protein signals that emanate from a localized source within a cell (the initial one-cell zygote) or within a developmental field.
Identifier: GO:0010454
Parent terms: is a regulation of cell fate commitment; is a negative regulation of cell differentiation
Regulates: negatively regulates cell fate commitment
Child terms with annotated genes: negative regulation of cell fate specification (3); negative regulation of T-helper 17 cell lineage commitment (4)
